Organism: Rattus norvegicus
Source: miEAA, KEGG mature

microRNAs (1):
rno-miR-1-3p

microRNA set: RNA degradation
